# CEBPA 26348894 CHIPSEQ LIVER MOUSE

Organism: Mus musculus (genes given as human orthologs)
Source: ChEA3, literature ChIP-seq library
Content: genes bound by the factor in one published ChIP-seq study

Putative targets (1843):
OR51B4 ACAT1 PEX2 EVL SYT1 HTRA3 OLFM2 ARPP19 MPZL3 SLC30A8 ESRP1 MIR631 MIR548Q MYPOP MIR128-2 NMT1 IL18R1 DCAF4 MIR670 LRRC8B CHD1 TMEM39A LOXL2 STMN4 ZNF773
RAI14 IKZF5 MIRLET7G MYBBP1A LYRM2 RPL34 DENND10P1 WT1 LPAR1 PCDHGA9 LCE3E GPHRA MBD3L1 SUMF2 PLA2G2E MIR548F3 BTN3A3 TNFAIP3 SCNN1G COG3 ZNF493 HAX1 CPZ RRP9 EXOSC9
CFL2 CAPRIN2 CUX2 WNK3 NT5E NME9 FGFBP1 ZNF576 MACF1 FSHR IPO5 GIN1 TRDMT1 TMEM270 SLC37A4 IQUB LIX1L MTHFSD MAP3K14 GABRA4 BTF3L4 LYG1 KANSL3 SOX6 PRKCA
CNBP OR5H15 RGS5 SLC30A6 RXFP2 PLEKHH1 TERF1 VIRMA NIPA2 EMILIN1 POLR3G TPRA1 RDH14 PEG3 YIF1B OR52B2 POU6F2 NRG4 ZNF800 DSCAML1 ATP11C CYP2B6 USP54 ID3 PPP3R2
IRX1 FUT6 PEX11G LIPC GUCY1A2 MICB PPBPP2 ELAVL3 HYAL4 MYF5 HOXA4 MYO7A LTK UBE2Q1 ZNF37BP EVA1B PCDHB12 NANS TPRG1L RTKN NMBR CPQ OR6C65 POLB ZNF620
MBNL1 DMP1 HNRNPUL2 PRRT1 SLC35B4 ACYP1 MYOZ1 MIR874 PGLYRP1 MDN1 HBEGF ZNF813 CNIH1 RGS8 KCTD15 ZNF467 GARIN5B KCNA2 SNRNP200 PHLDB3 CCR1 PRSS54 MIR2277 NLRP1 PPP1R12C
RBP4 TBC1D8 CSAD ZNF629 TEX47 ZSCAN30 GALE SLC26A2 BRIX1 FBLIM1 SMAD5 ZNF843 LPCAT2 DHX33 TPBG LONRF1 FAM95B1 MT4 RNF11 VWA3A HLA-B CROT DYNC2H1 SLC1A6 TXNRD3
TATDN1 TPTE2P3 MSGN1 MAGEA11 DELE1 FANCC UQCRC2 GPHB5 ATP10D HPS3 COX6B2 MEF2A B3GALT2 CENPW ADAMTS10 THUMPD1 PLIN1 IL38 MEMO1 LTO1 SCOC PNMA8B BCAP29 USP53 ADH1A
IFITM4P IL7 TAOK2 LPO BSND LRATD2 LEPROT H1-10 KIR3DL1 USP42 OR10R2 ALKBH8 PCDH10 DPY30 ADAM15 BEX1 NECAP2 KLRC3 MICAL2 POLR3A OLFML1 AMELX MBNL3 RPP25 ZNF573
APBB2 TNFAIP8 CAPS TMEM150B DUT ZNF333 SPIRE1 OR4B1 STAMBPL1 HYAL6P RAB5A GXYLT2 GDA DIAPH3 FZD3 SSX3 CNOT4 OR51B6 MMD2 IL15RA MMP8 CYP27C1 SUB1 MIR549A TMEM126B
GRPEL2 EPB42 APOA1 OR5AC2 MLH1 PSG2 MIR1206 SPATA22 UGT2B28 ZNF326 CASP14 S100A1 ZBTB17 RAB25 SDK2 CAPN1 RAB20 PLPP3 CCNC MBD3L2 PKHD1 NAALAD2 STK32A CEP97 CADM2
PTGER1 CPEB1 SNORA47 ZNF688 XKR4 LRFN3 MRGPRD MTMR9 ENTPD3 KMT5C MYL12A PPP1R9A FFAR4 MIR592 PTPRR NOBOX PLEKHB1 NR3C2 ASIC2 COMMD2 ZNF572 CFAP70 RDM1 FMNL2 SLC6A7
CNOT1 KCTD4 LHX5 GSTA1 CAV3 IFNA10 ZNF395 SLC25A31 CCPG1 SNORA58 PPP2R2A NUDT13 SCRN1 C1QTNF9 VRK2 VIM AFG3L2 DLL3 KLC4 MYH15 SYNM IFNL3 TVP23C TMX1 CPT1A
GRK1 IFNA1 COMMD6 SELENOS MYOZ3 BBS7 DCST2 ADSS1 ST6GALNAC1 ANTXR2 ZNF155 GCHFR RTN1 RBM8A PDILT PRDM11 RIMKLB NOL7 DMXL1 ACTN1 ZNF763 DGKZ SLC7A3 PARS2 ALX1
MOGAT2 TATDN2 CEP120 CD177 JPH3 MIR1973 OR2A1 BCKDHA WDSUB1 LAT PIP4P1 ZNF691 LAMA3 PRAMEF5 PRB4 FAM78B MRPS16 SALL2 CD302 NFKB2 DNAJB14 OR6C75 CORO6 MYOZ2 PALS1
GEMIN8P4 CBL POLK DDX21 TCTA CRISPLD1 TRIM9 H2AX KLF4 BAZ2B NDUFB9 VASN ADGRE4P TICAM1 NIM1K NMRK2 STRN OR52B6 FN3KRP MPZL1 CD163L1 LCE5A IRGQ TM9SF3 ERN2
PARVA EFCAB5 RAB32 TADA3 SPATA12 TAF6 MATN1 PKIA LGR5 DNASE2B POU1F1 NUP98 HMG20B TCF23 ELP2 TOGARAM2 ILDR2 ANKS1A FUNDC2P2 NUP153 SNORA30 SLCO2B1 OMA1 SCN3A ANAPC4
MAZ LILRB1 GKN2 CHSY3 CYP2C18 ZNF816 SMARCC2 AHNAK ZSCAN2 PPIE EZH2 DUS1L RFNG SACS DLG2 STARD10 MIR338 PLEKHA8 MTA2 MKRN9P SNAP91 AMBN PIEZO1 DYNC1I1 CDH6
HEY2 PPFIA2 IVL NAV2 AP5Z1 SPRR4 DAZAP2 RAB21 ERMN RASA3 ANKLE1 MIR26A1 MRTFB EFNB1 FOXR1 SNX2 RAB2B WDR93 CCNT2 TAFA1 SHLD2P1 CPD SECTM1 SLC35G1 TMEM127
GRHPR LRGUK OR10X1 MRFAP1 DOCK9 ZNF180 GAD2 VDAC2 TMEM184C PANX1 PGGT1B KCNS3 FASTK NDC1 TTC4 DDX50 PCDHA5 PTX3 MACC1 UBE4B GLRX2 PYGO1 FCRL3 KCNT2 EIF2S1
SRSF12 CDS1 SPAM1 CYP2A13 CCHCR1 CLGN LSM10 SRP72 BICDL3P KPNB1 CCDC163 DIXDC1 RAB6C MORF4L1 TRPC4 GPC5 PARP2 APPL2 NUTM2D FAN1 CALML3 WDR5B R3HCC1 ZXDB CPB1
ZNF221 ZNF785 RXFP4 COX10 GDPD5 TMCO4 ANKRD13B IL1RN CYTH3 ACSBG1 UROS MYO1A SLC22A23 RPL21P44 RGS4 COBLL1 LELP1 OR4C12 CADM1 STYXL2 SLC6A4 AEN OR4C13 CALHM2 PEX11B
SYNC ZNF570 TRIM34 PTGDR2 PARP12 PTGIR PHC2 ZNF292 SELL BAAT NEUROD4 PRDX3 C3AR1 DCXR SEC63 ABCA4 GTF2IRD1 ERF FAM170A AASDHPPT PCSK6 ARHGAP19 MYCL ZNF423 MKX
MPHOSPH8 PRAMEF13 KCNN1 LYPD6 GATA4 LEF1 ZC3H12A SLC35G2 LECT2 PPP5C GRK5 MMRN1 TTC39A WNT2B WDR55 FBN3 MAP6 PTGS2 TMSB15B TCF19 TMC3 CLXN ADGRL3 GPR152 TRPC6
NPAS1 PTPRZ1 SEH1L GPT2 SNN TEX10 G6PC2 CXCL14 PLA2R1 NUDT9 HADHA VWA2 ZNF750 ZNF708 WDFY2 BST2 ALG8 PSPH OR4K14 LYPLA2 IRAK2 CYP26C1 ATG16L2 PRPSAP1 TRPM1
CASR NRG2 UGCG ZFR MYO7B NR2F6 MPV17 TYRO3P SUPT16H ZNF700 NEFM MIR148A TMCO6 BEST2 ATP8B2 DHPS YIPF7 AP2B1 TGFA ARID3B SYNCRIP KIAA1614 HMBS SPAG7 P2RY11
SNCAIP MC5R GRM1 FBXW10B LTV1 HOXB1 QPCTL OR4D9 OR9Q1 ST3GAL6 CETN3 GPRC5D AP3M2 RASL11B SPNS1 IFT20 BCL7B MIR642A ALK SCAND3 NELL2 HCG4 GSDMC CLCC1 ZFP14
ZDHHC20 KCNMA1 ARMC5 GZMB OAS1 ZNF418 MEA1 ALG14 ARMC8 UBE2Q2 RNF157 DTX3 SLC7A11 MIR214 DPY19L1 WDR31 FZD8 BBS2 TM4SF1 POTEG PSD3 SLC67A2 ALDH1A2 AHSP JAKMIP2
ATE1 PDE12 SERBP1 RAB9B MOXD2P HNF1B ACKR1 HCP5 HOXB8 ACTC1 BCL11A SFT2D2 MCM3 TUT1 SH3RF3 C1QL1 DEGS2 FAM135A SERPINB10 FAM8A1 EPHA6 FGD5 NR2F1-AS1 IRGC UBE3A
BIRC8 HLA-E SPATA31A7 RNF126P1 TRIM5 RFXAP NCOA7 ICAM1 OR10G2 OPRPN TFAP4 CXCL3 PPP2R2C RAB18 CMTM7 RINL MIR30C2 CWF19L2 PRDX5 DDHD2 NCAPD2 HTATSF1 TOPBP1 SEMA3G MORN4
PPP3CB JAKMIP1 SNORA21 OR6Q1 TMEM171 PRAM1 IL33R HOXA10 PLSCR5 XDH FBLN5 PLXND1 BHLHE40 USP30 ANKRD36BP1 DBF4 PGF RPL24 SLC25A2 RBM43 CTDNEP1 CEBPZ MRPS15 RHOH S1PR2
IQCB1 CCL16 SNORA66 EAF2 SSBP3 STX17 DYNC1LI1 EOMES F10 OR3A1 TRPC7 SPC25 OCA2 HINT1 LAMA2 GOLGA7B FOXB2 CCDC68 KIR2DS4 TMCO5A TSPAN18 CD6 SORCS2 KIAA0513 CETN4P
RABGAP1L CCL14 TAF7L PRKD3 SYNPO ZIK1 SIK3 SLCO1A2 TP53I11 VPS36 CEACAM21 SRP14 LCP1 NR2E1 SIGLEC15 SPRR3 SLC46A1 SPRR2C HACD4 DNAI7 DPYSL3 DDI2 EXOC6B POU5F1B GSTA2
GJA9 TMEM196 DMRTC2 VEGFB CSNK1G3 SPAST NEK4 SARS2 EVI2A CDX1 CSN1S2BP PGM5P2 PLBD2 SLC38A3 EPHX4 ZNF222 OR13C9 SNRPA1 ARL6 NID2 METTL8 FBXO41 ANKRD35 SPINT2 PTGDR
DLAT PVRIG OR4D2 DDX19B PAIP2B FEM1A BTBD16 DSEL PPM1M TLR2 SUSD6 HNRNPM LAMB4 PREPL ROCK2 ZNF19 PNPLA6 CD52 SNORD69 MARVELD3 RNASE9 ZNF137P ASH1L OR51M1 ANXA2P3
TBC1D31 CNOT2 ESYT3 MTERF1 ADI1 TMPRSS13 PAFAH2 DEFB136 IQGAP1 CDSN RRM1 SPDYC NEDD4L SNORA25 ARHGAP42 ENAM HEATR5B HLA-DMB IRS2 METTL27 FGF23 INO80B DBX1 ZNF780A PDC
AZIN1 HABP2 NBPF7P CHCHD5 SPRR1B DPPA3 FGF10 SPRR2D PPAT RFC3 NUP85 TSPAN8 ADAP2 TRMT13 SLC35G5 MIR590 CAD AMMECR1L CYP2B7P MYF6 GKN1 TCF21 RNASEH1 FAM110B DNM1P35
RFPL4B SOX1 NHERF4 PARM1 SGMS2 MIR1251 ZNF461 CELA3B DEFB114 TOMM40L ENO1 GYPC FGFBP2 PSMG2 ZSCAN18 OGG1 FGF19 MIR135A1 ADAM7 AVIL MSL3 VSTM2B RFK KAT6B ZNF132
GBP4 CLDN7 LRCH1 NUDT3 PLOD2 ZNF799 ZNF804B OR10J5 TRAPPC3 RAB3IL1 HDHD3 TBX19 SREK1 GOLGA4 CDC73 ZNF565 YTHDF3 SHISA2 PAPOLB LHX8 ZNF574 RPL17 DHRS11 KRT74 CPVL
PYGM GLIS2 ADAM22 AGBL5 N4BP2 CBX2 PRL FGF7P3 OR52E4 OR6K6 OR10A5 OVCH1 CCDC71L IL17C VTA1 MS4A14 MYL11 DNAJC15 MKS1 EMP2 CXCR4 AKIRIN2 MIR152 MSC IKBKB
MYH10 ZNF485 OR51A7 RIT1 FCHO1 OR51V1 GSX2 MIR548I2 AGAP3 KBTBD6 GOLM2 ZNF772 ANKRD34C MAML3 MIR1827 CHAD ANKRD49 SLC38A11 PCDHB19P SLX1B GRAMD2B SPINK9 MIR382 SIRT1 MORC1
CEP164 SH2D5 PARP4 LUZP1 CORO2A GOLGB1 EPHA7 LRP2 ZCWPW1 EXTL1 TTC9 ADGRE3 AFTPH TMEM161B TRIM29 SLC17A4 SDSL REXO1L2P C1QL3 PNPO NIT1 PARD6G ASB7 MBD6 OSBPL8
CREG1 SPIN3 SNX24 ESD INPP5B S100A16 IRAK3 GIT1 TEX101 ATP2A3 KRT7 GALT TRIL GOLPH3 GYG1 GAS6-DT SYT16 FSD1L TBX2 CLPTM1 HSPG2 PRELID2 MIR548H3 PROM1 EFEMP2
EPHA10 PPIH SLAIN2 RAB8B ALLC DACT3 IGFL1 TOX4 AQP7P3 RS1 TIA1 ING1 MDGA2 COX18 NECAB1 SCYL3 PTPRH YBX1 DLX2 RSPH9 H2AC13 AQP11 ARHGEF17 HOXA1 CCL5
ZNF594 ADAMTS4 NHERF1 TNFSF4 TBC1D15 MIR567 CPNE9 ITGAM THAP2 WDR70 OR5H6 PRRX1 KLHL38 OR10K1 CAVIN4 MRPL46 TENM4 CALCOCO2 UNC5D EGR2 GARS1 PLS1 NAA40 FBXO42 ZNF781
AARS1 RPL10L ACKR5 OCM2 FRAT1 TPD52L1 ANTXR1 PAX7 PCDHAC2 CYP19A1 NRP1 ITGBL1 PCDHB10 FAM86C1P MTCL1 CPA3 MYO15B CACNG4 SNORA74A ZC3H12C TRIM48 ZFP36L2 ZP1 EFNA5 TIFAB
RAB31 PLPP5 S1PR5 GOLGA8A CXCL12 KIF27 AKNAD1 CPNE2 NFKB1 TLNRD1 TIMP4 SOSTDC1 INSL5 MIR7-1 NRCAM SACK1B PGA4 SLC1A4 SRRM3 H4C12 RRN3P1 GPR26 MLLT1 TSPAN3 NXPE2
DLX1 CD2AP NAT2 ZWILCH CYSLTR2 PI4K2A MARCO CAVIN3 TECRL MIR29B1 SETD1A GRSF1 PSORS1C3 MBD5 STAG3L3 ZNF513 BTAF1 SLC5A7 PMS2CL CD180 CHST11 DPF1 B4GALT4 SPRR2F ZNF826P
CCL22 ZNF32 OR5K4 CTSB C8B PLXNA1 IVD MPI METTL17 PLA2G2D FCRL1 MYOF RBM28 DUSP13B MIR548A3 MAS1L SPATA31A6 TARS1 PAMR1 GYPE LRP4 SYT7 MRS2 ODAD3 ARHGAP10
NOS1AP AKAP9 ZFR2 ACAD9 PNPLA1 FASLG NTS MAN2C1 BRS3 RWDD3 MIR548I4 JAK1 GEMIN6 RIOX2 OAZ3 RPLP0P2 SND1 PSORS1C1 PCM1 DNAJB9 FNDC5 SCAMP3 PSMD11 PCDHA6 P2RY6
ZSCAN12 PRICKLE1 DBR1 HLA-L THRSP PPP1R21 ZNF416 SLTM ZP3 COMTD1 GLYCTK AP4M1 MIR206 NDUFS5 SLC7A8 SMAD6 ACOT2 CDC23 ATRNL1 SLC4A7 CIDEC NRTN NPFFR2 PRKG2 FRG2C
TMEM132A PNLIPRP3 OIP5 ZNF446 ZNF780B HOPX ULK3 GAP43 PTCH2 CHRNA5 FAM13B CTNNB1 HIF3A MIR1207 ZNF345 IQCF6 CAMK2N1 ZSWIM7 PARP11 KRT71 ONECUT1 SH2B3 WASL ATOSA TBC1D26
SOCS4 UST TRIM54 NUTM2F WDR33 EMB PYCARD ZNF420 TMEM14EP PCYOX1 CCDC112 GHRL KCNK5 TWSG1 COMMD10 GZMA LRRC8E SIX3 HOXB6 ZSCAN16 MIR1301 PRAMEF15 WNT8B KRT83 EPS8L1
CAV1 PRDM13 PRKG1 NECTIN4 KLHDC10 OXCT2 EDEM1 FANK1 FAM27C POTEE HBD GFI1 VILL TRPC1 TNFSF18 TESK2 FTH1P3 PRKDC SPDEF IQCF5 KCNJ3 MGLL RAB11FIP1 SLC15A2 MRPS31
CALML5 NXF5 CAPNS1 QRICH2 SNORA70B MIR2116 ASPM ANKRD26P1 IDE SNORD115-1 ADGRG5 OTUD3 REG4 CCNB2 EIF4EBP1 MYSM1 FOCAD SCNN1B PTPN18 RNF217 SLC1A5 KBTBD8 SPRR2A NEK9 PRELID3A
CEACAM7 KRT6A PRAMEF17 NANOS1 ZNF791 ADAMTS18 ZNF320 FBXL17 GBP6 C1QTNF9B TMEM97 CES1P1 OMG TMEM219 CERS3 FBXO27 SEMA6B VASH1 MPPE1 DNMBP IMPDH2 VNN3P KCNA6 SNX15 BMP8A
OR10W1 SLC6A1 ZSCAN5B TBC1D10C LRRC8C VTRNA2-1 EML3 PILRA MAPK1IP1L SLFN13 ACKR4 HCG27 CPSF7 SUPT4H1 OSCP1 NR2F2 RPUSD3 B3GNT6 POU5F1 PPCS ARL6IP5 SRL ING3 KIF2B SNORD111B
CABLES1 APLF DYRK1B ZNF189 PCDHB11 BRCA2 TMEM94 RPSA2 OR1S1 RFX4 SIRT6 HK2 OS9 SNAPC1 GPS1 SLC39A11 TRAF1 SAMD4A GABARAPL1 MRE11 ZNF318 DCTPP1 NPY6RP SLC25A15 ASB13
PRKCH GPR139 CIITA SPINK14 SNW1 ARHGEF11 CRACR2A GRM2 POU2F2 AP4S1 RPS7 HSPA2 ZSCAN23 TINAG ARHGEF12 DCK RPL6 CDH13 PGR MIR31 UBA52 MAL2 ATP2A1 GLYR1 NEMF
UBAC2 PIK3C3 ANXA5 ALDH7A1 TMPRSS5 RAVER2 SEC14L5 GTPBP2 XIRP2 NEK3 RPL13AP3 SP6 AOC1 ROBO1 LARP1B CA4 NIPBL DIRAS2 PARP15 ACVR1C GOLGA2P5 KIAA1958 BRD2 SLC30A3 MIR144
ZNF575 MFAP5 FGFBP3 CCL26 CDK5RAP2 ZC2HC1A ZNF460 SP2 STON1 H2AC12 SLC25A19 ZSCAN12P1 SSR2 CACNB1 DNAJC5G GPR4 PCGF5 SNAI2 NCLN TMED10 SNORA7B ZNF749 ATXN2L DPYSL5 USP48
MTHFD1 FOXD1 TAS2R41 MEGF8 CYBRD1 SYNPO2L TMEM37 PLSCR1 CCND2 AGAP7P CSF3R TESMIN ELK3 NCF1 SMYD5 DPM3 CWC25 CREB3L2 TYROBP PRR11 HINFP IL20RB ENTREP1 PSIP1 IFIH1
OR5K2 TTLL6 PRDM9 CACNG1 PLIN4 SEC61A1 PIP5K1C TTC29 KIR3DP1 TAS2R20 ANGEL1 VCP S100A12 GALNT15 GTF2IRD2B TFAM SIX5 OR2A20P YPEL3 CFAP144P1 LYRM7 KCNH5 CCNG2 MRPL21 DOP1A
OXR1 TMEM182 SPCS2 STXBP3 FSTL4 HTR7 GNPDA1 PCDHGA7 ROGDI ALG6 PGBD4 RPS24 TRIM8 MYO1E RPS25 GK5 DNAJA3 STEAP2 MMP7 RMDN2 APOBEC1 FUT3 LRRC39 OR5H14 SFTPD
ANXA4 MIR671 AQP10 SIL1 THRAP3 ZNF146 NDUFC2 TBC1D12 IGSF8 NLRP11 SRGN NEGR1 SNORA80E SERPINH1 OIT3 ABI3BP OR51A4 STEAP3 RIOK2 FKBP14 NFE2L3 ERBIN LYPD3 CEP57 OR52N1
GCLC SEC31A PCDHB14 OR4D11 OR6N2 EMC2 HEXIM2 COX8A FCGBP UBR2 TMEM131L GRPEL1 MTMR10 RGS16 HEATR4 DNAH1 ME3 PRKD2 SOAT2 DZIP1 ZFP28 MEIS2 SNUPN LGALS4 HAS2-AS1
PIGB MAT2A PRTFDC1 RPL11 CKM NIPSNAP3A OR5H1 GPATCH3 OR4D10 MS4A3 STAU2 NPAT ALPK2 CEBPD INTS4 BST1 VPS11 MIR1238 MBD4 ARHGEF40 ZNF607 COX5A SNX6 AFG1L ARHGAP21
LEAP2 ADRA1A CXCL16 ANKRD34A MIR133B GON4L KRT5 OSBPL9 SPINK6 PORCN PCDHB4 MRAP2 PDHX NKX3-1 LINC00222 GBE1 ZNF638 TEDDM1 HCLS1 RNF135 MRM1 YIPF6 HBG2 ACACB MYL2
TSSK1B GIMAP4 ARL8B SCYL2 HACD1 WWP1 RNF169 OR10Q1 CORO7 KBTBD7 ELMOD2 S100A13 LMNA TSPYL1 NIPSNAP3B PREB ZNF765 ALDH3B2 TMIGD1 MIR572 HPCAL1 MRPL4 RSPO1 TMEM132E SLC25A41
NUSAP1 ST6GALNAC2 PFDN6 FOXI2 ZNF527 SLC5A11 CD74 OCIAD2 RP1L1 SRP54 GORASP2 PPIF ACVR1B ZNF429 COL9A1 RUNDC3B SFXN4 TWF2 GCH1 PMVK FADD KMT2A ITGA10 SREBF1 TINCR
UXS1 CORO2B TMEM167A ACAD10 HESX1 SMARCD3 ZBTB7A LDHAL6B BLTP2 RNASE10 FIGN MIR1469 SLC35D2 TNKS2 GIPC2 ZNF134 ARHGAP9 EIF2AK1 BCLAF1 TULP1 ARL6IP1 HP1BP3 ATG9B CCNA2 RPL32P3
GPX8 FN3K IFIT1 TMEM145 ZDHHC7 MIR32 OSTM1 HOOK2 DAAM2 TRPS1 EPB41L4A-DT PPFIA1 LRRTM3 SUCLG1 DPP4 ST3GAL3 PTPN2 TEX19 FLG2 CIC DEFB110 MIR30A ABCB1 FGF14 ZNF628
TMEM135 SLC10A4 ZNF225 B3GNT2 E2F2 USP47 CD86 MIR603 CEP55 RHOA PTAR1 C8A MIR9-2HG FOXK2 GALR1 MYL12B MAGEB16 NPY4R ZBTB25 PHLPP1 POU5F2 KIR2DL3 NFE2L1 MCHR2 PJA2
GNG8 TMEM86A CHST1 SNORD116-28 REG3A BBS5 DDC RUMY2 RNF13 PGPEP1L LMAN1L FKBP2 TCAF1 RABEP1 GOLGA6L5P TTC21B GCG COLEC11
